lymphocyte costimulation
Homo sapiens, Harmonizome dataset GO Biological Process Annotations 2015

The process of providing, via surface-bound receptor-ligand pairs, a second, antigen-independent, signal in addition to that provided by the B- or T cell receptor to augment B- or T cell activation. (Gene Ontology, GO_0031294)

Link: http://amigo.geneontology.org/amigo/term/GO:0031294
Set type: biological process

Genes (67):
AKT1, BTLA, CARD11, CAV1, CCL19, CCL21, CD24, CD247, CD274, CD28, CD3D, CD3E, CD3G, CD4, CD5, CD80, CD86, CDC42, CSK, CTLA4, DPP4, FYN, GRAP2, GRB2, HHLA2,
HLA-DPA1, HLA-DPB1, HLA-DQA2, HLA-DQB1, HLA-DQB2, HLA-DRA, HLA-DRB1, HLA-DRB3, HLA-DRB4, HLA-DRB5, ICOS, IL4, LCK, LGALS1, LGALS8, LYN, MAP3K14, MAP3K8, MAPKAP1, MLST8, MTOR, PAK1, PAK2, PAK3, PDCD1,
PDCD1LG2, PDPK1, PIK3CA, PIK3R1, PTPN11, PTPN6, RAC1, RICTOR, SRC, TMIGD2, TNFRSF13C, TNFRSF14, TNFSF13B, TNFSF14, TNFSF4, VAV1, YES1
